Organism: Gallus gallus
Source: Gene Ontology annotations
Aspect: biological process
Evidence codes: IEA electronic annotation

Genes annotated directly (2):
- SOX8 (SRY-box 8): involved in, IEA
- SOX9 (SRY-box 9): involved in, IEA

Further genes annotated to more specific terms (3):
- AGTR2 (angiotensin II receptor type 2)
- NOG (noggin)
- RET (ret proto-oncogene)

GO term: positive regulation of kidney development
Any process that increases the rate, frequency or extent of kidney development. Kidney development is the process whose specific outcome is the progression of the kidney over time, from its formation to the mature structure. The kidney is an organ that filters the blood and excretes the end products of body metabolism in the form of urine.
Identifier: GO:0090184
Parent terms: is a positive regulation of developmental process; is a positive regulation of multicellular organismal process; is a regulation of kidney development
Regulates: positively regulates kidney development
Child terms with annotated genes: renal vesicle induction (2); positive regulation of metanephros development (2); positive regulation of glomerulus development (3)
